congenital hypotrichosis with juvenile macular dystrophy
Homo sapiens, Alliance of Genome Resources disease annotations

A hypotrichosis that has material basis in a autosomal recessive mutation of the CDH3 gene on chromosome 16q22.1.

Identifier: DOID:0110711
Synonyms: HJMD; hypotrichosis with cone-rod dystrophy; hypotrichosis with juvenile macular dystrophy; juvenile macular degeneration and hypotrichosis; juvenile macular dystrophy and congenital hypotrichosis
Parent terms: is a autosomal recessive disease; is a physical disorder; is a macular degeneration; is a hypotrichosis
Evidence codes: IAGP association of genotype and phenotype

Associated genes (1):
- CDH3 (cadherin 3): implicated, IAGP
